microRNA set: GAGUUCA
Species: Mus musculus
Database: miEAA, miRBase Seed family mature

microRNAs (1):
- mmu-miR-3089-5p
